Organism: Homo sapiens
Source: DisGeNET, all sources
Class: Finding

Score 0.1 to 0.3 (7):
- GLI2 (GLI family zinc finger 2)
- OTX2 (orthodenticle homeobox 2)
- POU1F1 (POU class 1 homeobox 1)
- PROP1 (PROP paired-like homeobox 1)
- SOX3 (SRY-box transcription factor 3)
- HESX1 (HESX homeobox 1)
- LHX4 (LIM homeobox 4)

Disease: Abnormality of secondary sexual hair
UMLS: C4024171
